CLVS2
Homo sapiens, miEAA, NPInter mature

microRNAs (3):
hsa-miR-183-3p, hsa-miR-192-3p, hsa-miR-215-5p
